# oxidoreductase activity, acting on single donors with incorporation of molecular oxygen

Organism: Pseudomonas aeruginosa PAO1
Source: Gene Ontology annotations
Aspect: molecular function
Evidence codes: IEA electronic annotation

Catalysis of an oxidation-reduction (redox) reaction in which hydrogen or electrons are transferred from one donor, and molecular oxygen is incorporated into a donor.

Genes annotated directly (1):
- hpd (4-hydroxyphenylpyruvate dioxygenase): enables, IEA

Further genes annotated to more specific terms (22):
catA gtdA hmgA hpcB kynA PA0147 PA0421 PA0660 PA1024 PA1169 PA1205 PA1210 PA1684 PA2418 PA2602 PA2839 PA2915 PA3240 PA4191 PA4202 pcaG pcaH

Identifier: GO:0016701
Parent terms: is a oxidoreductase activity
Child terms with annotated genes: oxidoreductase activity, acting on single donors with incorporation of molecular oxygen, incorporation of two atoms of oxygen (17); oxidoreductase activity, acting on single donors with incorporation of molecular oxygen, incorporation of one atom of oxygen (internal monooxygenases or internal mixed function oxidases) (6)
